microRNA set: UCUCUGA
Species: Gallus gallus
Database: miEAA, miRBase Seed family mature

microRNAs (1):
gga-miR-1756b
